Organism: Mus musculus
Source: CellMarker 2.0
Tissue: Embryo
Condition: normal

Marker genes (2):
- Prdm1 (PR domain containing 1, with ZNF domain): single-cell sequencing (PMID 27383781)
- Tbx1 (T-box 1): single-cell sequencing (PMID 27383781)

Cell type: Pharyngeal mesoderm cell, Embryo
Cell Ontology: CL:0000222
Papers: Resolving early mesoderm diversification through single-cell expression profiling. Nature 2016 (PMID 27383781)
